GO term: spliceosomal complex assembly
Species: Bos taurus
Database: Gene Ontology annotations
Description: The aggregation, arrangement and bonding together of a spliceosomal complex, a ribonucleoprotein apparatus that catalyzes nuclear mRNA splicing via transesterification reactions.
Identifier: GO:0000245
Parent terms: is a protein-RNA complex assembly; part of mRNA splicing, via spliceosome
Child terms with annotated genes: mRNA branch site recognition (2); mRNA splice site recognition (17); U2-type prespliceosome assembly (4)
Aspect: biological process
Evidence codes: IBA biological aspect of ancestor; IEA electronic annotation; ISS sequence or structural similarity

Genes annotated directly (5):
- SRPK3 (SRSF protein kinase 3): involved in, IBA
- RBM5 (RNA binding motif protein 5): involved in, ISS
- SCAF11 (SR-related CTD associated factor 11): involved in, IBA; IEA
- SF3B1 (splicing factor 3b subunit 1): involved in, IEA; IBA
- CRNKL1 (crooked neck pre-mRNA splicing factor 1): involved in, IBA; IEA

Genes annotated directly: involved in, IEA (7):
PRPF19, GEMIN6, GEMIN2, USP39, DDX39B, SRPK2, NCBP1

Further genes annotated to more specific terms (23):
Bos taurus (cattle) U1 spliceosomal RNA (ENSBTAG00000044742.2), Bos taurus (cattle) U1 spliceosomal RNA (ENSBTAG00000045364.2), Bos taurus (cattle) U1 spliceosomal RNA (ENSBTAG00000064858.1), CELF3, HTATSF1, ISY1, KHDC4, LOC112441915, LOC112442108, LOC112445002, LUC7L, LUC7L2, LUC7L3, NOL3, PSIP1, PUF60, SETX, SF3A1, SF3A2, SNRPC, SRSF1, SRSF12, SRSF6
